GO term: regulation of cell migration involved in somitogenic axis elongation
Species: Rattus norvegicus
Database: Gene Ontology annotations
Description: Any process that modulates the frequency, rate, or extent of the controlled self-propelled movement of a cell that contributes to somitogenic axis elongation.
Identifier: GO:0090249
Parent terms: is a regulation of cell migration
Regulates: regulates cell migration involved in somitogenic axis elongation
Aspect: biological process
Evidence codes: IBA biological aspect of ancestor; ISO sequence orthology

Genes annotated directly (1):
- Ppp2r3a (protein phosphatase 2, regulatory subunit B'', alpha): involved in, IBA; ISO
